fatty acyl-[ACP] hydrolase activity
Canis lupus familiaris, Gene Ontology annotations

Catalysis of the reaction: a fatty acyl-[ACP] + H2O = a fatty acid + H+ + holo-[acyl-carrier protein].

Identifier: GO:0016297
Synonyms: acyl-[acyl-carrier protein] hydrolase activity; acyl-[acyl-carrier-protein] hydrolase activity; acyl-ACP hydrolase activity; acyl-ACP thioesterase activity
Parent terms: is a thiolester hydrolase activity
Aspect: molecular function
Evidence codes: IEA electronic annotation

Genes annotated directly (1):
- FASN (fatty acid synthase): enables, IEA
